neuromuscular junction disease
Caenorhabditis elegans, Alliance of Genome Resources disease annotations

A neuromuscular disease that is characterized by the disfunction of conduction through the neuromuscular junction.

Identifier: DOID:439
Synonyms: neuromuscular junction diseases; Neuromuscular Junction Disorder; neuromuscular junction disorders; Neuromuscular Junction Toxic Disorders; Neuromuscular Transmission Disorder; neuromuscular transmission disorders
Parent terms: is a neuromuscular disease
Child terms with annotated genes: Lambert-Eaton myasthenic syndrome (2); congenital myasthenic syndrome (29); myasthenia gravis (16)
Evidence codes: IEA electronic annotation

Associated genes (2):
- snt-1 (C2 domain-containing protein;Synaptotagmin-1): implicated via orthology, IEA based on Syt1 (Dme)
- idha-1 (putative isocitrate dehydrogenase): implicated via orthology, IEA based on Idh3a (Dme)

Further genes annotated to more specific terms (39):
ace-1 ace-3 ace-4 acr-12 acr-3 acr-8 agr-1 algn-14 algn-2 algn-7 arx-7 C46H11.3 cest-2.3 cha-1 cho-1 col-135 col-99 cpl-1 gar-3 gfat-1 gfat-2 hlh-1 hum-7 K11H3.3 lev-8
ptpn-22 ric-4 rig-6 rpy-1 snb-1 snb-2 snt-2 snt-3 soc-3 unc-17 unc-2 unc-38 unc-63 Y37B11A.3
